# negative regulation of cell cycle switching, mitotic to meiotic cell cycle

Organism: Candidozyma auris
Source: Gene Ontology annotations
Aspect: biological process
Evidence codes: IEA electronic annotation

Any process that stops, prevents, or reduces the frequency, rate, or extent of mitotic to meiotic cell cycle switching, the process in which a cell switches cell cycle mode from mitotic to meiotic division.

Genes annotated directly (3):
- B9J08_005567: acts upstream of or within, IEA
- B9J08_001138: acts upstream of or within, IEA
- B9J08_002497: acts upstream of or within, IEA

Identifier: GO:0110045
Parent terms: is a negative regulation of cell cycle process; is a positive regulation of mitotic cell cycle; is a regulation of cell cycle switching, mitotic to meiotic cell cycle
Regulates: negatively regulates cell cycle switching, mitotic to meiotic cell cycle
